Organism: Mus musculus
Source: Gene Ontology annotations
Aspect: molecular function
Evidence codes: IEA electronic annotation; ISO sequence orthology

Genes annotated directly (2):
- Mfsd2a (MFSD2 lysolipid transporter A, lysophospholipid): enables, IEA; ISO
- Cd36 (CD36 molecule): enables, IEA; ISO

GO term: oleate transmembrane transporter activity
Enables the transfer of oleate from one side of a membrane to the other.
Identifier: GO:1901480
Parent terms: is a long-chain fatty acid transmembrane transporter activity
